monoamine:proton antiporter activity
Gallus gallus, Gene Ontology annotations

Enables the transfer of a solute or solutes from one side of a membrane to the other according to the reaction: H+(out) + monoamine(in) = H+(in) + monoamine(out).

Identifier: GO:0015311
Synonyms: monoamine:hydrogen antiporter activity
Parent terms: is a monoamine transmembrane transporter activity; is a proton transmembrane transporter activity; is a antiporter activity
Aspect: molecular function
Evidence codes: IBA biological aspect of ancestor; IEA electronic annotation

Genes annotated directly: enables, IBA; IEA (4):
A0A8V0Z2H4 SLC18A2 SLC18A3 SLC18B1
